Transcription factor: FOXA3 (forkhead box A3)
Species: Homo sapiens
Database: ChEA3 tissue library, liver
Content: genes co-expressed with the factor in samples of this tissue

Co-expressed genes (300):
C2orf72, SERPINA5, SERPINF2, NIPSNAP1, ACAA1, SLC39A5, SEMA4G, TF, ALB, SLC25A20, PPP1R1A, TSPAN9, SFXN5, SERPIND1, PDIA5, GGCX, ESRP2, NR1H3, ASGR2, HABP2, SERPINA11, AKAP1, GALT, C1orf115, AMT,
MYORG, SAT2, CHDH, SLCO2B1, TMPRSS6, AKR1A1, AGMAT, CYP27A1, SERPINA6, RGN, SERPINA4, HMGCL, BDH1, PRODH2, OAF, ACOX2, UROC1, SLC6A12, HNF4A, ORMDL3, NDRG2, HPX, ISOC1, F2, GPRC5C,
SUOX, SERPINA1, LCAT, KLKB1, TIPE1, MTTP, NPC1L1, MST1, ASGR1, LIPC, PEBP1, GLDC, GALM, PROC, GJB1, DCAF11, FAHD2A, SLC25A13, KLC4, GUSB, DNAJC25, FETUB, PHAF1, ANKS4B, CEBPA,
EXOC3L4, HPN, LRRC3, MMUT, SARDH, SOWAHB, HNF1A, GLYCTK, ADH1A, AHSG, LPCAT3, FAM47E-STBD1, TCEA3, SLC22A7, SLC45A3, ECI2, SMLR1, MTARC2, FXYD1, AMBP, RNF128, EPHX2, ADH6, ISOC2, NAT8,
OVGP1, MIA2, GOT2, PCTP, TXNDC11, HDAC6, BTD, PLA2G12B, HYAL1, HAO1, NRAP, QPRT, IVD, AQP7, CMTM8, HHEX, ITIH1, PGLYRP2, GC, CYP2J2, GJB2, CERS4, DHRS3, ERP29, ARID3C,
DHCR24, MAT1A, RAB17, PROZ, ALDH2, GAS2, UPB1, CYP4A11, CYP4F2, MSRA, ENTPD5, MASP1, RETSAT, A1BG, SLC51A, OGDHL, PCK2, CLYBL, PLG, CRYL1, TMT1A, ABCG5, SNTB1, KNG1, HADH,
ALDH8A1, HMGCS2, SLC10A1, PALMD, ACP2, HJV, C8B, PLXNB1, ARSL, C1RL, SLC25A42, APOA1, GCGR, PGPEP1, F12, GLYATL1, GOLT1A, ACADS, SERPINC1, DPYS, ABCC6P1, SLC22A3, PIPOX, AIG1, APOF,
CHPT1, PHYH, DHRS1, TTC31, AFM, ABCD4, VTN, MGST2, XBP1, DDO, TRPV1, SORD, DNAJC22, SC5D, C2, GPD1, ALDH5A1, HAAO, PDSS2, TMEM150A, GSTZ1, BPHL, PRRG4, RP11-326A19.5, ESPN,
PBLD, ACADSB, CYP39A1, ADH1C, RP4-608O15.3, MTARC1, TMEM220, HDHD3, IFNLR1, TMEM120A, TTC38, SYVN1, PGM1, NR1I3, SPRYD4, KHK, XDH, AADAC, HSD17B6, OXER1, NIPAL1, SDC2, FTCD, SLC31A1, ABCD3,
FCGRT, F10, NR1I2, GLYAT, PRXL2A, C1R, IDH1, NADK2, TST, CFB, PON1, CNGA1, GSDMB, HOGA1, GRHPR, SERPINF1, LSR, PALM3, AGXT, AKR7L, SLC25A47, OTC, LGR4, C5, RP5-966M1.6,
ALDH4A1, TAPT1, MAOB, MOGAT2, PLPP6, SLC27A5, CIDEB, MMAB, PPP6R2, ALDH7A1, ERLIN1, TMEM37, RNF5, RP1-152L7.5, SLC7A9, GBA3, ADH1B, TMBIM6, TCAIM, GCDH, SLC43A1, SLC6A1, FH, BKGD, AGXT2,
ABCC6, ADIPOR2, ENTPD8, DIO1, MYBPC1, RAB26, SLC16A2, LDHD, PGCKA1, SMPDL3A, CYP4A22, CFHR1, SLC47A1, IL13RA1, AKR1C4, ALDH9A1, SLC38A3, ST6GAL1, CYP4F12, FOXRED1, DAO, TPRG1L, FAM149A, CYP4F3, GYG2
